microRNA set: leak channel activity (GO:0022840)
Species: Homo sapiens
Database: miEAA, GO Annotations indirect mature

microRNAs (34):
- hsa-miR-548a-5p
- hsa-miR-548bb-5p
- hsa-miR-548o-5p
- hsa-miR-122-5p
- hsa-miR-548as-5p
- hsa-miR-192-5p
- hsa-miR-548ar-5p
- hsa-miR-548ab
- hsa-miR-548am-5p
- hsa-miR-548h-5p
- hsa-miR-548ae-5p
- hsa-miR-548ad-5p
- hsa-miR-548b-5p
- hsa-miR-548aq-5p
- hsa-miR-148b-3p
- hsa-miR-548au-5p
- hsa-miR-10a-5p
- hsa-miR-548az-5p
- hsa-miR-548ak
- hsa-miR-548j-5p
- hsa-miR-890
- hsa-miR-125a-5p
- hsa-miR-16-5p
- hsa-miR-548d-5p
- hsa-miR-548t-5p
- hsa-miR-548ap-5p
- hsa-miR-559
- hsa-miR-548c-5p
- hsa-miR-548n
- hsa-miR-548y
- hsa-miR-548w
- hsa-miR-9-5p
- hsa-miR-548i
- hsa-miR-548ay-5p
